# HMGXB4 (HMG-box containing 4) (part 3 of 3)

Organism: Homo sapiens
Source: TFLink, small- and large-scale evidence

Targets, continued:
TRAM2, KLF11, PEG3, HMGB1, MYO1B, GTF2I, HOXC5, C2orf78, LOXL3, TAF7, KAT6A, NT5DC1, DNMT3A, CPQ, GNAS, CFAP90, NDUFA12, ORC2, ZNF557, TEKT4, TPP1, FAM124A, ANKRD46, GHRL, PTPN9,
SH3PXD2B, TSTD3P, HGD, ZNF544, AGGF1, PRRC2B, RPS15, JARID2, PGAM1, BECN1, TRIM9, KATNBL1, MAP7D1, BCL9L, NMT2, KPTN, CNTNAP2, ZSWIM5, ZNF426, CACNA1D, CD80, RPA3, PARVB, DHX37, MZT2A,
HAAO, CRYM, ARHGAP1, SH3GLB2, CISD1, ZSWIM3, ZBED8, CCM2, ERCC6L2, AQP5, NCOA7, GYS1, NOL10, NIPBL, APLP2, SERPINH1, C11orf52, MNT, UPK2, ASIC3, BICD2, ANKAR, YRDC, CDC16, CYLD,
SEC22A, ASB5, ZMIZ1, NPLOC4, ZNF423, SFPQ, LRRC37A3, ARL17A, GSTO1, KATNB1, SYTL1, PROSER3, MRPS15, SIX5, SLC5A10, SETBP1, P4HB, PRSS56, FOXP4, ZNF580, PPIL4, CCDC174, PNRC1, SLC25A23, ZNF174,
HNRNPR, SP7, ZNF616, USP3, ANKRD36C, GGNBP2, ABRAXAS2, CNKSR3, TLCD3B, CIRSR, GTF2A2, GPATCH4, BATF3, AASDH, DEXI, CLIP2, C8orf33, KLC1, ACYP2, G3BP2, MPHOSPH10, MAFA, SNX15, VPS35L, CLSTN3,
C9orf40, ZNF432, DPYD, PTBP3, ZNF862, UBAC1, PPP6C, DENND1C, DDX51, SAYSD1, MARCHF4, GAK, ABTB2, CAPN14, MAVS, ERFE, WDR82, HSP90AA1, SNUPN, CDC42EP4, SCAF4, CCT3, KCMF1, STAT3, KIF1C,
RAB11FIP3, CHFR, SNIP1, H3-3A, RPS24, TOP3B, SMAD3, YIPF6, ICAM1, MPHOSPH6, APOLD1, MTOR, MARCHF10, TMEM216, PLD6, EIF3L, E2F4, CCNK, PLCXD2, TFPT, MYC, TRIM50, PAIP2, SUPT20H, CABP1,
TRIM4, ZNF185, CA8, C8orf76, RUSC1, KLHL27, NRF1, ACSS3, MRPL32, CC2D1A, TRMT1, GIGYF2, EFNB1, TBCB, RIF1, ERO1A, BEND3, KIF15, THUMPD1, ZNF875, CMTR2, ELOA2, SCAF11, PACSIN2, CCDC107,
NAXE, ROBO1, ETV6, CCDC150, SS18L2, GUCD1, FAAP20, EFNA1, PHC1, ANP32B, THADA, TEX19, CCDC88B, FKBP4, FAM227B, CAPN7, SERGEF, CNTNAP3C, CTSC, MBD1, RGP1, WRAP53, ZNF786, CHPT1, TNRC6B,
REEP5, APOA2, STX7, PTPN2, VMP1, RIBC2, B2M, PALM, AURKA, RAB3IP, TARBP2, EIF4ENIF1, HSD17B14, UBA52, C18orf54, INSYN2B, DOCK7, ASDURF, MANBAL, MKRN2, ZNF697, PCDHGB4, LONP2, RPS28, PRPF6,
GRK4, CNGB1, APOM, EIF2S1, H2AZ1, SIK3, EFCAB12, ATRIP, VPS18, CYBC1, GALNT12, TSLIG3A, ZNF274, MRPL4, MCMBP, PGBD1, TDG, SEC14L5, CHD4, NDUFB10, ZNF500, PSMB10, ADISSP, STAT5B, LEMD3,
TUT1, UTP6, BCAS4, NES, TMEM170A, ZNF106, FAM20B, GMPPA, CFAP54, RHBDF1, CNGA1, ZNF317, FOXN2, ZNF878, SMC1B, DHX30, CHCHD7, GPN2, ANXA4, ZDHHC22, PAFAH2, AXIN2, METTL25B, SUGCT, FBXL6,
PDF, C4BPA, KMT2A, ZFP30, MPZL2, KCTD7, RNF149, BPTF, RNPS1, CBR4, NDUFAF8, PAFAH1B3, CSTF2T, RPL7, PIPOX, RAD54L, APEX1, BLVRA, CHTF8, TM9SF2, PCED1A, AFG2A, PROSER1, FIBP, TFAP4,
ELAPOR1, ARHGAP27, AHCY, HIPK1, ZNF837, ZFX, HROB, TPK1, TRAPPC2B, SUPT6H, DDB1, ZFP90, SLC12A1, SNX29, C19orf47, CCNG2, LRTOMT, RPL36A, CRIPAK, NADSYN1, SNX5, ID1, SLC10A7, KLHDC3, UBASH3B,
ADAMTSL2, PRMT5, HELB, TGS1, SPMIP5, ZCCHC12, TMEM177, SORBS3, NMUR1, ZNF438, SMAD9, AP2B1, RPL27, TMT1A, UNC80, CARMIL1, LOXL2, HOXC10, SUSD1, NR4A2, TNFAIP8, RAC3, CASP4, ERN1, SPATA17,
AKT1S1, MPV17, LIMD2, TCTN1, LTV1, SLC2A4, TRA2B, PSMG3, MSL1, SLC1A5, ACTG1, FAM135A, TRIM28, CLPTM1, CCDC92, TRMT11, CBFA2T2, SCAPER, GNS, CARMIL2, FRAT2, RPEL1, IRAK1BP1, VAMP1, CENPC,
USF1, NIT1, SNX30, RABEP1, ARID5A, ARL5A, EXOC3L1, DPY19L3, NUDCD3, SMIM10L1, HDDC3, SMUG1, TMED5, IMMP2L, DENND1B, RHEX, CIAO2B, ATP5MC3, L3HYPDH, IPO4, SCP2, TELO2, TYW1B, PPA1, EBPL,
UNC5CL, ACACB, AKAP1, NCAPH, PPP1R14B, ANKRD62, ANAPC4, TOM1L2, ALG5, PIEZO2, MMP15, TMEM70, TSNAX-DISC1, GORAB, RBMS2, MIPEP, ACVR1B, KCTD2, CA2, EPB41L4B, IFFO1, SYMPK, PIGO, ZNF19, NEK4,
NOMO3, PPP1R37, NAA20, S100A1, TIRAP, CHRNA2, ZNF16, SAC3D1, VIP, PTPN14, HMGCR, DTWD2, THAP11, QNG1, GSTO2, SLC29A1, NCAPH2, CDK14, FST, LAMTOR3, UPF1, APLF, CDK12, AP4E1, INSR,
SLC25A10, SNX16, SHLD2, ZNF404, SACK1H, ACSF3, FRAS1, TDRD7, DNAH14, AARS2, RRBP1, IKZF3, ARHGEF10L, ZNF625, TFPI, BICD1, NEDD8-MDP1, VSIG1, SHTN1, TRIAP1, STEAP1, CSNK2A2, COQ4, PRDX1, ANKRD18A,
YTHDF3, MYL6B, FAAH, C6orf120, NELFE, PEX3, PNMT, NACA, AAK1, NME6, HDAC11, RFK, MAP4K3, KAT2B, CBLN3, SLMAP, ZNF385A, MDK, SBF2, ST7L, ENTREP3, ANO8, PGGT1B, RPS6KA1, NFATC2IP,
SIGMAR1, TMEM230, ITIH2, ZFHX2, SLC5A2, CRK, S100A16, ETV2, NDUFAF4, HSPE1-MOB4, BRSK1, TRIM67, ZC3H10, PPM1G, PUF60, PPP6R3, PGCKA1, STAM2, TMEM108, ATP6V0E2, YME1L1, UCP2, FCAMR, ACLY, DRC7,
PHOSPHO1, RPL38, CCNB1IP1, MYRFL, ING3, KMT2C, GATA4, PDXDC1, DYNLL1, CCPG1, KDM6B, PTPRS, MEX3A, USP47, KIF3B, GLTPD2, ZNF572, TMX3, FBXO45, SLC7A11, FAT3, TMEM182, SPAG8, SNX11, TNFAIP3,
YTHDC1, VAMP4, MSH6, DENND3, MRPL42, TSN, CHMP7, ZNF451, PHB2, TMEM106A, DNAI1, NDUFV2, TRIB2, CFAP43, SMARCD2, DMAC2L, ITFG1, NAP1L1, MOGAT3, RCAN3, RNF139, TESMIN, RAB8A, TFR2, AKAIN1,
MRPS7, DCAF16, SCAF8, CPN2, CCNA2, COBLL1, CIAO3, PAK1, TSPAN10, ZNF224, FAM86B1, OTULIN, PPP1R42, NUP188, COL9A3, L3MBTL1, PSME3IP1, DYNLT2B, ACOX1, PRLHR, GNB1, LSM6, COMTD1, AVPI1, EHMT1,
TCHP, DHX32, ZDHHC6, ACBD3, PIP5K1B, G3BP1, UNC119B, NCDN, IFNAR1, SIAE, RSAD1, AGPAT3, RARRES2, MB21D2, ERBB3, OSGEP, SLC35D1, MICB, CCT4, ATG5, BRAT1, NECTIN2, IQSEC1, HMG20B, INTS3,
MAPK8IP2, PCDHB7, PPP4R3B, TMBIM1, MAPK13, NMT1, WDR6, CTR9, DPM1, AIRIM, TMEM175, AOX1, CDC14B, ATXN7L3B, MED20, PPRC1, NOTUM, PRKCD, SRSF9, POP7, CCDC97, TCTN3, MLPH, SLC4A11, FGFR1,
SVOP, GPC3, MYSM1, MYCN, TMTC2, SS18L1, NDUFA2, FSD1L, C3orf36, STOML1, ENY2, XPO7, IGLV9-49, NECTIN1, KLK6, NDUFA13, SNRPF, STAU1, POLD4, ZSWIM4, ZNF775, RPF2, IL7, MIER3, PIK3C2B,
TNRC6C, PKN3, ALDH1A2, ACTN4, XRN2, CHRAC1, FRG1, C12orf60, OAZ1, IER2, KCNB1, ZNF706, TIGD5, NCKIPSD, RNF207, MAPK1IP1L, TONSL, NFE2L2, DRAM2, POLH, MZT2B, C2CD5, BRMS1L, SUSD6, PNISR,
AUNIP, SH3BP1, DCAF11, VRK1, RPRM, SPAG16, MRPS24, RND1, CHMP2A, DLG1, KLHL22, CCDC183, ANKRD13C-DT, EPM2AIP1, CDC42, ZFYVE21, DVL3, UMPS, RPL37A, RABEP2, SPDL1, ADCY9, BOD1, PSMD4, EPN1,
STK24, LSM14A, MANF, RARA, FOXA1, RPS11, ANKRD24, MRPL52, FLCN, CYP4F12, FBXO10, RBM8A, PPP1CA, PARP2, IL12A, SUCLG1, TENT4B, POLE3, FAM241B, SNRNP35, FBXO22, CFAP206, WDR83OS, CCNG1, WFDC3,
PARPBP, PRKCH, ASNSD1, AVIL, SH2D2A, MRPL12, SLC4A8, U2AF1, SLC8B1, ZNF142, TMOD3, SLC5A6, RAB3D, DEF6, COPS8, TMEM268, ANAPC7, RPS13, UBA3, MIS12, ROM1, JKAMP, EIF4E2, CLSPN, VARS1,
LGMN, ZNF329, RBM6, POP4, BKGD, NOXA1, CCER1, JMJD1C, PGAP2, PXT1, RBMX2, ATP7B, GINS2, BRSK2, ZNF180, ACTR3C, NFAT5, ZC3H14, CHGB, RNF41, TMSB10, FBXO25, PAK4, RCAN2, KRABD2,
MLH3, PHF3, CNNM2, SLC9D1, PSD3, PLSCR1, USP2, RGS14, SFXN5, PLEKHH3, ABHD13, RPN2, UTP11, RPGR, HRCT1, PLIN3, SELL, EXOSC8, ITGB3BP, PITPNM2, CIC, MINDY2, CDKN1B, SIN3B, GLB1,
HINT3, ZFAND6, IL17RB, MBTPS2, BRPF3, ZNF397, MAD2L1, POLQ, RWDD1, STN1, YPEL3, GPN3, TDRD10, LMCD1, RIN1, SLC25A17, SAP30BP, CHEK2, CAPS2, LCE3A, GDPD5, COQ10B, POLR3GL, LRPAP1, ZBTB47,
AP3B2, PPM1J, FOXJ2, ANKRD53, DENND6A, SIRT7, MYOM1, TMEM242, ARX, SPPL2B, ZNF473, GEMIN5, PPP2R2A, STEAP2, EXOC7, ARHGAP28, VXN, CCDC106, CBR1, UBE2Z, TMEM45A, NDUFS3, INTS6, CFAP58, UNC93B1,
DTL, GLI2, ZSWIM6, SNAPC3, WDR62, DUS3L, SSB, TMEM167B, ERLIN2, PAFAH1B2, GATA6, UBTF, NUDT13, TMEM63B, DENND5B, USP36, TTC33, SLC37A3, CFAP36, BAZ1B, PAXBP1, CDH24, TFG, ZNF579, METTL6,
DOT1L, TEKT1, APMAP, CABIN1, SLC28A1, APOOL, GZF1, TP53INP1, ZNG1B, FAM133B, LGI4, TRIM65, SEH1L, SLIT1, BCL7C, SRXN1, ADCK5, C1GALT1C1L, MAP2K3, GLMN, FXR2, XRCC4, APOBEC3D, NFE2, WDR45,
COMMD7, NSDHL, CTDP1, ZBTB20, RTN4RL2, TXNRD2, PACRG, SLC25A22, CENATAC, CACUL1, PRKAB2, DENR, COIL, RABGGTB, GOLIM4, VPS8, WDR77, AP4M1, CDC5L, MIX23, N4BP2, RBBP9, HNRNPH2, SEMA3G, SLC35F1,
SPEF1, DLX6, OSGEPL1, KCNIP3, ARL4A, NUDT22, ZNF441, ISLR2, ATXN7L2, NUSAP1, RAG1, TRAV5, PPP1R1C, ZNF782, SGMS1, CD22, CCDC90B, MBD5, ZNF596, CHRNE, GPATCH8, TRIM11, TEC, SPRYD7, PGBD2,
PPP1R2, NMRK1, RAB11A, STK4, KLLN, CEP83, ATP1A1, ESRRA, COPZ2, ZNRF1, CALB2, DOLK, UBE2D2, MAPKAPK3, SLCO2B1, GIN1, PDK4, ZNF623, FAM8A1, SLC5A11, FGD6, NANS, GPATCH3, ZKSCAN1, RBL2,
VIRMA, B4GALT3, NOL6, MFGE8, SLC12A4, MAPKAPK5, PLAC1, TMEM107, CAP2, NAAA, TP53I3, DOP1A, ZNF784, PDE6D, PTPA, CNNM4, STOML2, SRSF3, IFTAP, CERT1, POLR2J, IGLV6-57, LY6G5C, IGF2BP1, RNF181,
NXF1, SMAP1, BBIP1, TMEM191B, EDAR, TSNAX, KRTAP3-1, UBR3, RPS6KB2, ARLN, C16orf46, TATDN3, SMPD4, ADD3, STRN, MAN2A2, CCDC66, PPM1F, CPLANE2, CLTB, PPAT, FNDC1, FNIP2, SLU7, ALKBH8,
MFAP3, FKBP11, TULP4, YARS1, C9orf85, COPS9, RAD51C, PDE7A, ZAR1L, MATR3, DRG1, TDRD3, ZNF763, SOCS2, ATAD3C, CCDC69, TBCEL, SDAD1, TXNL4A, DEPDC7, FUBP1, HAPLN2, APEX2, YAP1, GNPNAT1,
PGS1, SLC38A2, CERK, EVI5, KDM4B, CGN, OXA1L, PACSIN3, PLCB1, AHI1, ABI1, COX10, ZNF26, FRMD6, UBE2H, ZNF217, MEMO1, MFAP3L, CMTM3, TMEM170B, STX8, DNTTIP1, TUBB2A, TGFBRAP1, GRHPR,
CARD8, DOCK4, DNAJC2, MBLAC2, RBM48, PLXNB3, MOB3B, ATG16L1, NAA50, COPG1, AP3M2, MBL2, PSMB9, PRPF31, CFDP1, IKBKB, LEMD2, RFX5, MSRB1, GLB1L, HJV, CNIH2, DST, USP10, ADSS1,
IDUA, CERS6, LRP4, DESI1, SLCO4A1, TGIF2, LRP6, ITGAE, USP33, ZBED8L, NPAS2, ZNF501, PHF19, SLC25A5, GDPD2, DACT3, ZFP41, FGL1, XPC, DDIT4, ADRA1B, NR2E1, CIB4, SLC25A48, DNAJB2,
EARS2, MFSD6, MRPL11, EFHB, UBXN2B, ZNF143, SRGAP2C, AGAP3, COG1, HNRNPH1, PRR14L, FTCD, GADL1, DISC1, CDK2AP1, BIN3, CMBL, GNAQ, AP3M1, ERI2, MAN2C1, ADAP1, SCAI, MINAR1, PDLIM2,
CRTAP, DEGS2, NAPG, PDPR, PSMD12, SP100, ZNF420, EOGT, LGR5, UQCRB, MXD4, HERC6, KIN, TPI1, HNRNPL, SLC9A5, TRIM33, NEURL2, ABCD1, SAMD10, ZNF639, CST9, ENC1, TLL2, ARL8B,
TMEM237, B4GALT4, GATD3B, ACAP3, ORC4, FNTA, ZNF547, VPS4A, RAB1A, FGF7, SLC6A4, CSHL1, TPM2, NOSIP, ELMOD2, KHNYN, RFPL2, MAT2B, REV3L, RAPGEFL1, FBXW8, TBC1D2B, TRAF6, SQSTM1, CRBN,
LRWD1, MRPL10, C19orf44, ULK4, ZNF439, F5, SPATA1, FCHO2, AKAP10, XPO6, SELENOO, TUBB3, ABHD8, LPCAT4, G2E3, TSR1, COG8, VPS26C, NEU1, ATF7IP2, GMFG, SGSM3, DPM2, APOC1, VRK3,
SF3B4, ERMARD, PCSK9, MTHFSD, FMO5, VSTM2A, LANCL2, ZNF8, SYNGR2, FBXL4, STX16-NPEPL1, ASB8, JAK3, PPP2R2C, WDR33, WASL, BAHCC1, PTMA, TOMM22, SF3A3, PGM2, TIMM22, ARPP19, FRA10AC1, EEF1AKMT4,
YPEL1, SH3D19, CFB, COPS4, SLC30A1, TIMM44, ZNF585A, INKA2, APBA3, RPAP2, ABAT, TRIT1, ACTR6, PI4K2B, OPN5, ABCA3, GPC6, PERP, SLC25A42, SPATA7, DDX46, ADRA1D, CDON, ARFGAP1, LARGE2,
TRAIP, CWC27, H2AC7, POMT1, MIF4GD, TVP23C, SNRPD2, APTX, ASAP2, MEIOB, JAG2, ZDHHC19, PSMD9, NHLRC2, CACNA2D4, SCARA3, MRPL9, EIF3M, DMPK, PDE11A, UQCC2, RELT, SCGB1C2, LYAR, MTA2,
BASP1, PLAT, TBC1D20, ST6GALNAC6, NT5DC4, FBXO7, EP300, VMAC, CCT6A, HEXB, TENT5A, RDH10, EDRF1, GALNT4, GNPTAB, ARHGEF12, LRPPRC, SRSF6, POLR3D, HEBP1, RNF19A, SYNM, USP19, SLC24A1, SOX6,
PLEKHO1, GTF3A, KSR1, ARID2, PRICKLE3, AMFR, MC5R, APOC4, SPR, TAF1, LEPR, ATXN3, ZNF606, RASL10A, GPS2, MCRIP2, EPS8L3, MIB2, FSTL3, IFT46, TVP23B, RALGDS, ABLIM1, NDE1, CYP2J2,
EAF1, SNX33, CHCHD1, MAT2A, ZSCAN5A, CDKN2C, OXTR, ESPNL, ACADVL, ENDOU, ANKEF1, ATF7-NPFF, AKAP5, LDHD, APBB1, CACYBP, GADD45A, ATF3, PCDHA3, SVBP, ELP1, MINPP1, GINM1, ABHD17B, KRTCAP2,
MCPH1, WASHC3, SEC22C, STKLD1, KCTD21, TMEM179, CHD9, MTSS1, DERPC, MRPL15, GREB1L, CRACD, CNBP, ACADSB, SAAL1, RFFL, PTPRF, ACVR1, FLII, IL21R, PARP3, DNAJC7, H2AC4, TBC1D9B, DAPK2,
ZNF552, NAPA, MCIDAS, ZNF821, MAFG, NIPAL1, LZIC, ZNF514, QTRT2, CHPF, CCDC192, LRRC47, TSPAN17, USH1G, ELAC1, SORT1, RASSF4, LIME1, ASCC1, TATDN1, NABP1, CHPF2, NOP58, DEPDC4, SLC25A39,
ATP8B2, STK17A, PSMF1, PLEKHG5, RPL27A, MCCC1, PLA2G12B, CHCHD10, RBM4B, CAPN10, C15orf40, PPP1R16A, PSMA7, DENND4B, DAPK3, SHLD3, TRAV3, MISFA, MAU2, CORO6, GOPC, TRAPPC3, TCEA3, BMP2K, ARB2A,
NKTR, LYZ, MBNL1, AGBL2, MRTFB, BET1, CNOT8, RPL39, KLF10, GJC2, SNX25, TDP2, RPSA, SMARCE1, HNF1B, BLTP2, G6PD, SPIRE2, PRICKLE1, PITX3, UBA5, MED13L, C7orf25, TASOR2, MFSD8,
DUSP10, SLC35A3, KIZ, RTRAF, ANAPC16, CNPY1, DAP3, UBN2, FBXL12, PSMA4, BRF1, TMEM80, CCDC88A, PLEKHM1, TCEA1, ARTN, CEP89, NDUFA6, ZBBX, ZNF740, ITSN1, PRPF18, TRIP12, SIRT3, ANKRD16,
DCTD, CLCN4, SPSB2, LNPEP, METTL8, CTDNEP1, CEP170, STIP1, ARHGAP23, RAD9B, KLHL9, MAN2A1, PDK2, LMNTD2, BPNT1, EHD1, ADPRS, COP1, FOXRED1, DHX16, SRA1, ATG4B, IDH1, CA5A, MCOLN1,
TNFRSF10C, SSBP3, MCM8, RPL28, GGA3, TMEM256, ARFGAP2, SCLY, NPR1, JAG1, LPIN3, VPS13A, ATMIN, RNF216, SMAD1, TNFSF9, MON1A, ILF3, LDAF1, AGPS, RAVER2, PSMC4, DTNB, UPF3A, SLC9A6,
ZNF45, ASB6, TMEM74B, ADH5, TSLIG2, OLFM2, USP31, KLHL32, MIMS1, ACSL5, DENND2C, FIGN, GFER, IMP3, PRSS12, CLDN16, C8orf82, ABHD17A, GYG1, ZBTB21, PRXL2A, VSIG10L, SMC3, YAF2, LEFTY1,
CDCA7, SELENOM, MOB4, GLYCTK, ANKRD20A4P, SRPRA, PUM2, TNRC6A, TAB1, ZNF234, COPRS, GOLGA8A, ANXA6, NELFA, C14orf93, TMEM14A, DCAF15, HES6, PON2, OCEL1, ESRP1, TACO1, SMC4, LSM11, RPS19,
PHKB, SLC30A6, SUN2, ADGRF3, RRAGC, ATP5F1B, C1S, SYNCRIP, KDM3A, NDUFAF6, LTBP4, STAT6, CAAP1, EIF2B1, SULT2A1, LONRF3, MEP1A, GADD45B, IGF1R, TRIP11, SRGAP2B, SPEF2, GM2A, BARD1, SETD2,
LRRC36, CCDC134, UBR7, ARF4, SLC30A9, DPY30, CEP70, PRELID1, TRIM52, PDZD9, RTEL1, GPR6, ZKSCAN2, SEMA6A, LMO4, MAGOH, SF3B6, RWDD4, ITGB1BP1, REX1BD, CALR3, NR2F1, MATK, ATOSB, SLC25A26,
BCL6B, PALLD, SRCIN1, VSNL1, SUPT5H, SRSF7, TSC1, RAD21, GCC2, TMEM98, CNOT4, KLF13, USF2, BRME1, LETM1, GEMIN8, MYO1C, TTLL1, GNAT1, SMG1, PCM1, CDC42BPA, HK2, HAL, CNPPD1,
TSEN54, SLC20A1, WDR12, MFSD1, BRPF1, EEF1E1, RAD23A, TSPYL2, SPRED2, SCGN, MPG, ZNF331, PIK3R3, PTHLH, C9orf43, BBS5, POMK, MSRB2, ZNF221, GLO1, RPRD2, SEC61G, KLC2, WFDC10A, YAE1,
ZCCHC24, MID1IP1, C1orf105, RHOG, SARDH, RAB8B, SEMA4B, ZNF839, GDPD3, UHRF2, TSNARE1, PKM, KCNK12, GON4L, KLHDC1, PPT1, RPS7, B9D1, FBN3, PIP4P2, DUS1L, NRG1, ETHE1, TCP1, PIGT,
PHF13, LOC102724159, RIOK3, ZNF555, TSC22D2, RBM20, NUFIP2, SKIDA1, RPL29, ZNF324B, DTX4, LINS1, BCL2, ZBTB40, CCNL2, YDJC, ARHGAP18, MUC13, VPS16, DUSP3, POU2F2, SBNO1, PBLD, MRPS18A, NFS1,
ZFAND1, IZUMO4, PEX26, USPL1, EIF3F, USP32, MEF2D, DMD, DNAAF9, RLIG1, MARS1, PHF21A, FZD9, RAP1GAP, RNF19B, DNM3, HMGN5, SLC6A12, METTL16, NPHP4, PPP1R9B, TAFAZZIN, PCDHB14, CCDC196, ELOVL2,
CACNA1A, LRP1, MRPS25, ACBD7, ZNF597, RPAP1, CNOT6L, MRPS21, SMARCA1, FOXJ3, CYREN, NDFIP2, RNF123, ADCY4, PLXNB1, PDPK1, PPP1R12A, MOSPD3, ZNF638, CYC1, PYURF, KLHL18, TCTA, MTBP, TALDO1,
CFAP299, CRYZ, TMEM135, TIMM29, EHD3, RNF39, TPST1, MGA, EIF4G2, NEMF, CUL5, PCYT2, NAB2, ZNF584, RRM2, GMEB2, BTBD16, BBLN, MTX2, CDC123, ZNF12, NUDT6, ZNF195, CDC42SE1, RANBP10,
RNF122, IER3, R3HCC1L, RNPEP, EZH2, GNPAT, MPRIP, LETMD1, ATF2, MED25, RNF144B, TNFRSF21, NDUFS7, SCYL2, CLSTN1, MYO15B, MICAL1, GATD3, FLT3LG, BCL2L13, FGF20, RASAL1, KDELR1, HTRA2, SEC62,
NVL, PERM1, TCP11L2, SERINC4, RAD23B, COCH, TAF9, PPM1H, CLK2, C9, ACAT1, SLC38A4, SNX18, LIFR, PSMC1, WNT7A, APP, PFKM, RAB30, RBAK, F12, TAP2, RGSL1, BROX, RDH11,
TMEM50A, IMPDH2, TMEM41A, MMP11, CAPN5, ZNF414, LRRC27, FASTKD3, SERPINB1, FANCG, ZNF649, KIFC1, RNF150, CUL4A, ARID1B, ALDH3A2, EPB41, LIMS2, PDCD6IP, ATP1B1, RAB11FIP5, ANKRD23, SERPINF2, SP4, TYW5,
TERF1, INPP5A, DUSP7, CCL15, PTCD3, PEA15, CCNJ, TM7SF2, SLC4A2, CEBPG, TTC3, MT1X, RPRD1B, HUS1, GTF2E2, DDR1, PKN2, EIF4H, SYS1-DBNDD2, RAB39A, ZBTB33, METTL17, PFAS, CORO1A, FANCC,
NEDD4L, RIGI, IFIT3, NCBP3, THOC6, DDX24, THAP5, APOBEC3B, PRAME, RIMS3, ERH, GSTM4, ITCH, PTGR3, C2orf15, ATP23, SNW1, CSNK1G2, TMBIM6, POU4F1, HAUS5, SFI1, FUT8, ZFP62, LZTR1,
XPO5, LEPROTL1, PPP3R1, CASC3, HMGXB3, GALE, FZD4, RDH14, MTARC2, KAT5, TRIM46, TAF4, TTLL13, MST1R, STIM2, MIA3, SLF2, EXTL3, STC2, THAP1, HGSNAT, ADAMTS17, METTL15, PBX3, HIVEP1,
SLC9B2, FBRS, GNE, PRDM4, PPP1R8, PAF1, CC2D1B, OLFM1, SEC23A, APOBEC3F, IGLV11-55, ANKRD1, ALG3, SETDB2, SLC35A5, MORC2, MORF4L2, WNT1, RADIL, GPX4, FANCA, RFC4, FAM110A, MICAL3, SNTB2,
RRAGA, F8, TPP2, CHMP2B, COA5, ZNF346, TBC1D2, TRAM1, NETO2, LRRC45, KCP, XKR9, CRIP2, UNC45A, TEX2, XRCC1, UPP2, SAXO2, COMMD10, PIP5KL1, LIN7B, EXO1, NPEPPS, HSD17B4, GSKIP,
TFB1M, TMEM132B, ART4, TBC1D22B, TOR2A, INO80, FOSL1, POLN, NOMO1, WWC2, TMEM217, UPF2, SMAD5, EPHA2, SNAP23, ESYT2, NT5DC3, MGAT1, RRM1, ZNF25, IL20, TJP1, ACAA1, PSMD6, TGFBR3,
TRAPPC6B, POC1B-GALNT4, ATP5MJ, TMEM222, DCP1B, MAP3K3, SURF6, PTEN, UNK, BCR, EFTUD2, UTP4, ZFP64, ALG10, HSBP1L1, COQ8A, STPG1, CPSF3, PLEC, SGSH, TCF25, INO80B, POLR2J3, JAK2, UBAP1L,
MRPL24, ADSS2, OLFML2A, TMEM68, ABCB8, ATG12, ASXL2, SLC44A2, SPRYD4, DNAJC27, FAF1, FDPS, ZFP37, SNRPA1, ZKSCAN4, ZDHHC21, PSMB6, GPX1, AREL1, UEVLD, SLC3A2, USP45, THOC3, ADPGK, KBTBD4,
PDIA5, BTBD1, GPR19, MED21, S100PBP, SLC36A4, SPECC1, PCGF5, HAS2, HSPA4L, RFX1, RBM45, FSIP1, USP11, OPTN, UTP25, PRRG2, APBA1, CC2D2B, TIMM10, ATP5PB, KCTD20, MASP1, URB2, IFFO2,
FBXO44, ADAR, SRC, ZFP36L1, NOS3, MADD, TMEM101, SLC9B1, GPR35, CDH22, SHQ1, NOP10, FKBP7, CREB3, MRPS23, RPS27L, ALDH18A1, EXD2, PCOLCE, ARHGAP40, HPX, CRAMP1, POLDIP2, PHLDB3, CLUL1,
STK33, MARCHF8, POLD1, ANKHD1, CSRP2, UBE2J1, EIF4EBP3, IGBP1, MYH10, MRPL19, CD274, ZNF484, UNC13B, TMEM234, NOTCH2NLA, EML3, PRKACB, SCN8A, IPO5, NPTX1, SH3PXD2A, POLR2D, ALDH3B1, PKP3, C18orf21,
YIF1A, E4F1, STAM, TMEM147, BIRC5, DEAF1, GCFC2, CAST, NBEA, PTPRK, DDOST, EMP2, GET3, PLCD1, VGF, TRAV8-6, CDKL3, QSOX1, CXADR, LRIG2, IDI1, BMPR1A, TOMM7, RFXAP, AIDA,
ZNF589, VIL1, SECTM1, BRAF, SNX6, MCFD2, RBPJL, SLC30A10, FGG, POGZ, VPS50, PARP12, POLR2B, ABRAXAS1, AMIGO2, PIP5K1A, LIPT1, STMN3, C11orf68, ZNF704, TCAF1, MST1, SEZ6L, ZNF764, SLIRP,
CRHR1, WRNIP1, CPS1, CYP4V2, CPOX, NMNAT3, TRMT13, HSPB1, KBTBD3, SPEN, BACE1, ITFG2, GSDME, ZNF583, TRIM36, HPD, ZNRF3, IDS, MBTPS1, AKR1A1, VPS25, IPO9, RP9, F7, TOP2B,
CLDN7, SLC51B, PCID2, AZGP1, EXOSC7, CELF1, COA3, SCNN1D, ELOVL1, LRRC1, DPP4, CCT6B, TET3, NFYA, SLC6A6, REXO4, SPEG, EME1, RBM24, YEATS4, SLC30A3, CCNE2, IQANK1, UFSP2, ADGRB3,
CCDC18, WASHC5, CASTOR1, FBXO15, KRT18, CASP6, C22orf39, H1-2, WWTR1, MOV10, EDF1, RASSF5, GTPBP10, ANKRD11, MED15, CCDC167, TWNK, RASGEF1C, LINGO1, ANO9, GALK1, DLX1, E2F8, CD300LG, CST5,
VDAC1, RPS29, SARAF, WDR36, MTF2, CBS, NEK3, CAB39, SRSF10, TMEM59, ELL3, ZNF629, SAP130, PSEN2, VMA22, ATXN1L, CCDC146, STAG2, CEP128, GPR108, PBDC1, POLR1H, FUCA1, BCL7B, SMIM7,
UBE2G1, SLC19A2, MLEC, CYP4A11, CFAP68, ACTR3, BRIP1, NUP37, CHURC1-FNTB, NIT2, TMEM33, B3GAT3, GNAZ, CORO2A, OPRM1, ACADS, SFT2D1, VEGFA, CDK1, ABLIM3, HAT1, APOC2, NLRP12, MGAT4A, DDX6,
GRB10, SRFBP1, TMC7, SNX1, COX15, POLR1C, PSENEN, LACC1, MAST1, TMEM167A, PNKP, UHMK1, SH3RF2, BUD31, GPR37L1, WDR70, RGPD8, SFT2D3, TMCC3, ADH6, FOXD3, UBE2F, SPTSSA, BIRC3, KIRREL3,
CEP152, TNS2, POFUT2, GAS2L1, USP7, DMKN, RPL21, FCF1, SYNE1, F2, SNX19, THAP3, ZNF117, ARMC6, C5orf47, RBMS1, ENKD1, SEC13, EIF6, DAG1, HSPA13, MRPL17, CLDN1, MPDZ, TRIM13,
ERLEC1, ATG13, KGD4, SLC25A36, UBR5, PAICS, PAN3, LIAS, TMBIM4, NXPH3, PPP1CC, ARHGEF16, FAIM, TAFA5, METTL2A, ZNF843, SACM1L, MRI1, FERMT1, SLC9A8, NRM, RBM26, RNF145, NUF2, THAP2,
ZNF624, INPP5B, SIRT1, KANSL2, AKR1B1, CCDC13, STEAP1B, SHROOM1, E2F2, THAP6, NAF1, ATP5MK, C4orf33, TCAF2C, CYP2E1, RPLP2, CKS2, SDCBP, CCDC102B, PCK1, ACOT2, DNPEP, RAB2B, ZBTB48, RPL10A,
KTN1, ACIN1, DEDD2, GALNT1, WDR4, CCNB3, ENO3, RASGRP3, SEMA5B, ITPRIP, PDGFB, ATP10D, DNAAF3, CWF19L2, PCDHB2, DGKE, SMDT1, GAD1, PSMB4, EFHC1, ENKUR, LGR6, CEP192, CCT5, DOCK5,
NDUFC2, SPACA6, CRYZL1, SH3BGRL, SLC33A2, EIF2D, BICDL1, CDK11A, VWC2L, MBOAT7, CRYGS, RBM18, PDRG1, ZNF182, BMS1, CD55, PPIL6, SLC25A51, PIGG, ABCA7, CHMP6, CTNND1, FAM193B, PCDHB10, TMEM14C,
SEZ6, CCDC28A-AS1, DNAJA2, SLC2A4RG, RETREG2, FBXO42, THYN1, CDV3, XPO4, FAM43A, SMG7, DHRS12, DPH7, ESF1, RAB24, C6orf136, EXOC3L4, RALGAPB, NRXN2, CEACAM7, DNAJB1, TMEM87B, ALG12, MTMR9, FHAD1,
ALG6, ZNF398, ARL6IP4, FAM91A1, TEFM, PMP22, MNAT1, TCFL5, FBXO32, ZNF281, MAPT, N4BP2L1, PALS1, SSR2, TOMM6, SEC23IP, ETS2, TLN1, ARHGAP45, NOC2L, ZHX3, USHBP1, TIPE2, ESCO1, DDIAS,
NAGS, PARP10, LRRC41, MTO1, CDCA2, B4GALNT1, USB1, SOX7, ATXN7L3, INHBE, ERCC6L, EME2, SAMM50, TIMM23B, ZNF714, ABCC3, EEA1, SHCBP1, ANKRD28, ANAPC11, NEO1, FOXL1, CDC37L1, TOP1, PDXP,
OPA1, LMNA, RGS20, DCAF17, TAGLN2, RAI1, PIH1D1, CEMP1, RHOA, STXBP5L, PMS1, POLDIP3, TMEM263, B4GAT1, ABHD6, SLC38A6, EEF1A1, TBX10, CPD, ZNF556, PARP16, IL11RA, ANKRD34A, NCOA2, SLC12A7,
PBRM1, ACO1, SLC25A4, CEP57, TIA1, MICU3, ZNF230, HSPA8, DCAF5, ORMDL1, RAB12, DTX2, P4HA1, PLXDC1, ROBO3, RBM17, STUM, CAMTA1, NSG2, LMO7DN, TMEM267, FEM1B, SARS1, PDE9A, NUCKS1,
ASPSCR1, GGT7, FOXA2, NBPF1, RPS20, REXO5, RPL34, ZNF227, ADAM11, SCG3, PABPC1, GNAI3, FBXW11, GDF9, HIP1R, DMAP1, HHATL, NDUFS4, TRDMT1, PXDC1, QTRT1, FIP1L1, AFDN, DLL1, REEP2,
FRMD3, ITGB1, ZXDC, PIGV, HSPD1, CCDC177, PIGQ, RAB27A, AP3S1, BOD1L1, ATP6V1G2-DDX39B, PHTF2, PRDX2, IBA57, NOP9, TAB3, MRPL47, HPN, SH3BP2, SHOX2, PRCD, TMEM169, LARP1B, UBA2, TUBA8,
PTTG1, AKAP17A, ATP1B3, HECTD1, IRGQ, MESD, LMBRD1, TMEM256-PLSCR3, MYLIP, TRIP10, TPT1, PARK7, KIF1B, MIEF1, NBPF19, OGT, DDX31, B3GALNT2, SART1, TRMT112, ANO7, PEX12, F2RL1, DUT, KDM1A,
CEP85, HEXA, PRDM16, ZNF256, PRR4, NGFR, EIF3A, HBQ1, DSTYK, RBM47, PSMB3, C5orf24, ZZZ3, LMO1, NFKBIZ, MERTK, BAG6, ERI1, BDP1, MED30, CCDC57, DCUN1D1, C19orf53, TJAP1, RRP36,
ANKRD54, RNF103, TRUB2, RHOJ, EXOG, UBE4A, SATL1, RNASEH2A, NR3C1, CLCF1, ANKRD20A3P, PROS1, PSMD3, RBM12, SIX4, DHRS7, RPL7A, SOAT1, LRRC8B, RNASEK, PRR14, PKD2, SEPTIN10, HACE1, ABITRAM,
SDC2, NPAT, ENAH, RGS2, PRMT1, MBD3, SH3KBP1, NPTN, FKRP, TTPAL, LSM5, BZW1, LOXL4, STAT2, STMN1, FAM177A1, BCAP31, THAP12, H2BC18, ARMC2, YIPF4, MAP3K5, DNAJB4, PRKCI, TGM2,
CRACR2B, UBE2C, RAB5IF, COXFA4L3, FAM3C, ZNF768, PHF20, TACC2, H2AC20, RAB22A, COX6A1, TMED2, TBC1D15, HOMER1, USP54, SLC22A23, CENPB, KLB
